Organism: Saccharomyces cerevisiae S288C
Source: Saccharomyces Genome Database phenotype annotations

Genes whose perturbation gives this phenotype (48):
- AEP3 (Aep3p): null, classical genetics PMID:14742425
- ARD1 (peptide alpha-N-acetyltransferase complex A subunit ARD1): null, classical genetics, mitochondrial genome loss assayed during resumption of growth after stationary phase PMID:18199684
- ATG1 (serine/threonine protein kinase ATG1): null, classical genetics, increased instability of mitochondrial genome PMID:17404498
- ATG12 (Atg12p): null, classical genetics, increased instability of mitochondrial genome PMID:17404498
- ATG39 (Atg39p): null, classical genetics, mitochondrial genome loss assayed during resumption of growth after stationary phase PMID:18199684
- ATG8 (ubiquitin-like protein ATG8): null, classical genetics, increased instability of mitochondrial genome PMID:17404498
- ATP14 (F1F0 ATP synthase subunit h): null, classical genetics, 90% of cells have lost all or part of the mitochondrial genome PMID:8702761
- ATP16 (F1F0 ATP synthase subunit delta): null, classical genetics PMID:16608846
- ATP17 (F1F0 ATP synthase subunit f): null, classical genetics, 60% of cells have lost all or part of the mitochondrial genome PMID:9288937
- ATP18 (F1F0 ATP synthase subunit i): null, classical genetics PMID:9867807; null, classical genetics PMID:11823415
- ATP20 (F1F0 ATP synthase subunit g): null, classical genetics PMID:11823415
- ATP22 (Atp22p): null, classical genetics, 99% of cells in freshly grown cultures have lost all or part of the mitochondrial genome PMID:12646576
- ATP25 (Atp25p): null, classical genetics, more than 95% of colonies have lost all or part of the mitochondrial genome PMID:18216280; unspecified, classical genetics PMID:18216280
- BCS1 (bifunctional AAA family ATPase chaperone/translocase BCS1): null, classical genetics PMID:23116202
- COQ10 (ubiquinone-binding protein COQ10): null, classical genetics PMID:23116202
- COQ2 (4-hydroxybenzoate octaprenyltransferase): null, classical genetics PMID:23116202
- COQ4 (ubiquinone biosynthesis protein COQ4): null, classical genetics PMID:23116202
- COX11 (Cox11p): null, classical genetics PMID:23116202
- COX15 (Cox15p): null, classical genetics PMID:23116202
- EXO5 (Exo5p): null, classical genetics PMID:20086101
- GPG1 (Gpg1p): null, classical genetics, mitochondrial genome loss assayed during resumption of growth after stationary phase PMID:18199684
- GTT1 (bifunctional glutathione transferase/peroxidase): null, classical genetics, mitochondrial genome loss assayed during resumption of growth after stationary phase PMID:18199684
- HAP1 (Hap1p): reduction of function, classical genetics, 2-fold increase PMID:2182199
- HAP2 (transcription activator HAP2): reduction of function, classical genetics, 5-6 fold increase PMID:2182199
- HAP3 (Hap3p): reduction of function, classical genetics, 5-6 fold increase PMID:2182199
- HSP60 (chaperone ATPase HSP60): conditional, classical genetics, permissive temperature (23°C) PMID:1978929
- LAT1 (dihydrolipoyllysine-residue acetyltransferase): null, classical genetics, 5-fold increase in nonrespiring (petite) cells PMID:17200108
- LIP5 (lipoate synthase): null, classical genetics, nonfermentable carbon source (glycerol), 70% of cells have lost all or part of the mitochondrial genome PMID:8349643
- MEF1 (Mef1p): reduction of function, classical genetics PMID:17160893
- MRP1 (mitochondrial 37S ribosomal protein mS43 MRP1): null, classical genetics PMID:3029111; reduction of function, classical genetics PMID:3029111
- MRP2 (mitochondrial 37S ribosomal protein uS14m MRP2): null, classical genetics PMID:3029111; reduction of function, classical genetics PMID:3029111
- MSF1 (phenylalanine--tRNA ligase): null, classical genetics PMID:3029120
- MST1 (threonine--tRNA ligase MST1): null, classical genetics, 100% of cells are rho- or rho0 PMID:2999113; null, classical genetics PMID:3905388
- MSW1 (tryptophan--tRNA ligase MSW1): null, classical genetics PMID:3905388
- PHB1 (prohibitin subunit PHB1): null, classical genetics PMID:11744041
- PHB2 (prohibitin subunit PHB2): null, classical genetics PMID:11744041
- RIM1 (Rim1p): null, classical genetics PMID:1324172
- RMD9 (Rmd9p): null, classical genetics, in combination with intron-containing mt genome PMID:17194786; null, classical genetics, in combination with intronless mt genome; genome loss is most severe on glucose-rich medium PMID:17194787
- RPM2 (ribonuclease P): reduction of function, classical genetics PMID:1409716
- SAL1 (Ca(2+)-binding ATP:ADP antiporter SAL1): null, classical genetics, fermentative carbon source (glucose), mutant exhibits 9.5% rho- or rho0 formation, compared to 1% for wild type PMID:18562646
- SPG3 (Spg3p): null, classical genetics, mitochondrial genome loss assayed during resumption of growth after stationary phase PMID:18199684
- SRP54 (RNA-binding signal recognition particle subunit SRP54): null, classical genetics, rapidly lose all or part of the mitochondrial genome upon germination PMID:1655273
- SUV3 (ATP-dependent RNA helicase SUV3): null, classical genetics PMID:1379722
- THI4 (thiamine thiazole synthase): null, classical genetics, UV irradiation PMID:9367751
- tI(GAU)Q (tRNA-Ile): reduction of function, classical genetics PMID:21914842
- TIM11 (F1F0 ATP synthase subunit e): null, classical genetics PMID:11823415
- TUF1 (translation elongation factor Tu): null, classical genetics PMID:3905388
- VPS30 (beclin 1): null, classical genetics, increased instability of mitochondrial genome PMID:17404498

Further genes annotated to more specific terms (3):
RNR4 PSO2 REV3

Phenotype: mitochondrial rho- mutation frequency: increased
The frequency with rho- (rho minus) mutations occur, In this process, all of the mitochondrial genome except for a relatively short segment is lost. The retained segment is amplified and reiterated in a circular genome that is roughly the size of the wild-type genome.
Child terms with annotated genes: mitochondrial rho- mutation frequency: increased (methyl methanesulfonate) (1); mitochondrial rho- mutation frequency: increased (3-(ethoxycarbonyl)psoralen) (1); mitochondrial rho- mutation frequency: increased (methoxsalen) (3)
